G protein-coupled photoreceptor activity
Mus musculus, Gene Ontology annotations

Combining with incidental electromagnetic radiation, particularly visible light, and transmitting the signal across the membrane by activating an associated G-protein; promotes the exchange of GDP for GTP on the alpha subunit of a heterotrimeric G-protein complex.

Identifier: GO:0008020
Synonyms: G protein coupled photoreceptor activity; G-protein coupled photoreceptor activity; photoreceptor activity, G-protein coupled
Parent terms: is a G protein-coupled receptor activity; is a photoreceptor activity
Aspect: molecular function
Evidence codes: IBA biological aspect of ancestor; IDA direct assay; IEA electronic annotation; IMP mutant phenotype; ISO sequence orthology; ISS sequence or structural similarity

Genes annotated directly (5):
- Opn5 (opsin 5): enables, IMP PMID:22043319; IBA
- Opn4 (opsin 4 (melanopsin)): enables, IMP PMID:12808468; IMP PMID:22051675; IMP PMID:30017393; IDA PMID:35274137; 4 more
- Opn1mw (opsin 1 (cone pigments), medium-wave-sensitive (color blindness, deutan)): enables, IBA; ISO
- Opn3 (opsin 3): enables, ISS; IBA; IEA; ISO
- Rho (rhodopsin): enables, ISS; IBA

Genes annotated directly: enables, IBA (5):
- Gpr52 (G protein-coupled receptor 52)
- Gpr88 (G-protein coupled receptor 88)
- Opn1sw (opsin 1 (cone pigments), short-wave-sensitive (color blindness, tritan))
- Rgr (retinal G protein coupled receptor)
- Rrh (retinal pigment epithelium derived rhodopsin homolog)
